Organism: Homo sapiens
Source: Human Phenotype Ontology gene annotations

Genes with this phenotype in their diseases (51):
- UBB (ubiquitin B): Cleft velum (ORPHA:99772, frequent)
- TCOF1 (treacle ribosome biogenesis factor 1): Treacher Collins syndrome 1 (OMIM:154500)
- MSX2 (msh homeobox 2): craniosynostosis 2 (OMIM:604757, occasional)
- ADA2 (adenosine deaminase 2): Diamond-Blackfan anemia (ORPHA:124, occasional)
- RPS27 (ribosomal protein S27): Diamond-Blackfan anemia (ORPHA:124, occasional)
- DYRK1A (dual specificity tyrosine phosphorylation regulated kinase 1A): DYRK1A-related intellectual disability syndrome due to 21q22.13q22.2 microdeletion (ORPHA:268261, very rare)
- TSR2 (TSR2 ribosome maturation factor): Diamond-Blackfan anemia (ORPHA:124, occasional)
- SCNM1 (sodium channel modifier 1): orofaciodigital syndrome 19 (OMIM:620107, 1/4)
- RPL35A (ribosomal protein L35a): Diamond-Blackfan anemia (ORPHA:124, occasional)
- IPO8 (importin 8): VISS syndrome (OMIM:619472, 1/9)
- SMARCD1 (SWI/SNF related BAF chromatin remodeling complex subunit D1): Coffin-Siris syndrome 11 (OMIM:618779, 1/5)
- GNB2 (G protein subunit beta 2): neurodevelopmental disorder with hypotonia and dysmorphic facies (OMIM:619503, 1/12)
- RPL11 (ribosomal protein L11): Diamond-Blackfan anemia (ORPHA:124, occasional)
- RPS28 (ribosomal protein S28): Diamond-Blackfan anemia (ORPHA:124, occasional)
- RPL8 (ribosomal protein L8): Diamond-Blackfan anemia (ORPHA:124, occasional)
- RPL18 (ribosomal protein L18): Diamond-Blackfan anemia (ORPHA:124, occasional)
- RPL5 (ribosomal protein L5): Diamond-Blackfan anemia (ORPHA:124, occasional)
- TBX5 (T-box transcription factor 5): Holt-Oram syndrome (OMIM:142900, 2/2)
- RPS24 (ribosomal protein S24): Diamond-Blackfan anemia (ORPHA:124, occasional)
- FKBP14 (FKBP prolyl isomerase 14): Ehlers-Danlos syndrome, kyphoscoliotic type, 2 (OMIM:614557, 2/7)
- SNRPB (small nuclear ribonucleoprotein polypeptides B and B1): cerebrocostomandibular syndrome (OMIM:117650)
- RPS29 (ribosomal protein S29): Diamond-Blackfan anemia (ORPHA:124, occasional)
- HEATR3 (HEAT repeat containing 3): Diamond-Blackfan anemia (ORPHA:124, occasional)
- MED16 (mediator complex subunit 16): Guillouet-Gordon syndrome (OMIM:621220, 1/1)
- H4C5 (H4 clustered histone 5): Tessadori-Van Haaften neurodevelopmental syndrome 3 (OMIM:619950, 1/17)
- RPL26 (ribosomal protein L26): Diamond-Blackfan anemia (ORPHA:124, occasional)
- SF3B4 (splicing factor 3b subunit 4): Nager acrofacial dysostosis (OMIM:154400, 1/18)
- MED12 (mediator complex subunit 12): cholestasis-pigmentary retinopathy-cleft palate syndrome (OMIM:301068, 1/4)
- COL2A1 (collagen type II alpha 1 chain): Spondylometaphyseal dysplasia, Schmidt type (ORPHA:93316, occasional)
- RPL15 (ribosomal protein L15): Diamond-Blackfan anemia (ORPHA:124, occasional)
- DVL1 (dishevelled segment polarity protein 1): autosomal dominant Robinow syndrome 2 (OMIM:616331, 2/8)
- SLC25A19 (solute carrier family 25 member 19): Amish lethal microcephaly (ORPHA:99742, occasional)
- RPL27 (ribosomal protein L27): Diamond-Blackfan anemia (ORPHA:124, occasional)
- GATA1 (GATA binding protein 1): Diamond-Blackfan anemia (ORPHA:124, occasional)
- TAF4 (TATA-box binding protein associated factor 4): intellectual developmental disorder, autosomal dominant 73 (OMIM:620450, 1/1)
- RPS10 (ribosomal protein S10): Diamond-Blackfan anemia (ORPHA:124, occasional)
- RPS26 (ribosomal protein S26): Diamond-Blackfan anemia (ORPHA:124, occasional)
- RPS17 (ribosomal protein S17): Diamond-Blackfan anemia (ORPHA:124, occasional)
- BUB1 (BUB1 mitotic checkpoint serine/threonine kinase): microcephaly 30, primary, autosomal recessive (OMIM:620183, 1/2)
- RPS19 (ribosomal protein S19): Diamond-Blackfan anemia (ORPHA:124, occasional)
- GRHL3 (grainyhead like transcription factor 3): Cleft velum (ORPHA:99772, frequent)
- NXN (nucleoredoxin): robinow syndrome, autosomal recessive 2 (OMIM:618529, 1/3)
- RPL31 (ribosomal protein L31): Diamond-Blackfan anemia (ORPHA:124, occasional)
- RPL9 (ribosomal protein L9): Diamond-Blackfan anemia (ORPHA:124, occasional)
- RPL35 (ribosomal protein L35): Diamond-Blackfan anemia (ORPHA:124, occasional)
- RPS15A (ribosomal protein S15a): Diamond-Blackfan anemia (ORPHA:124, occasional)
- RPS7 (ribosomal protein S7): Diamond-Blackfan anemia (ORPHA:124, occasional)
- ZPR1 (ZPR1 zinc finger): growth restriction, hypoplastic kidneys, alopecia, and distinctive facies (OMIM:619321, 1/4)
- DDX59 (DEAD-box helicase 59): Orofaciodigital syndrome type 5 (ORPHA:2919, occasional)
- RPS20 (ribosomal protein S20): Diamond-Blackfan anemia (ORPHA:124, occasional)
- TGFB3 (transforming growth factor beta 3): Rienhoff syndrome (OMIM:615582, 1/1)

Further genes annotated to more specific terms (11):
- DONSON (DNA replication fork stabilization factor DONSON)
- KCNK9 (potassium two pore domain channel subfamily K member 9)
- NEK1 (NIMA related kinase 1)
- NONO (non-POU domain containing octamer binding)
- POLR3A (RNA polymerase III subunit A)
- SON (SON DNA and RNA binding protein)
- STAC3 (SH3 and cysteine rich domain 3)
- STAG2 (STAG2 cohesin complex component)
- TP63 (tumor protein p63)
- ZEB2 (zinc finger E-box binding homeobox 2)
- ZSWIM6 (zinc finger SWIM-type containing 6)

Phenotype: Cleft soft palate
Cleft of the soft palate (also known as the velum, or muscular palate) as a result of a developmental defect occurring between the 7th and 12th week of pregnancy. Cleft soft palate can cause functional abnormalities of the Eustachian tube with resulting middle ear anomalies and hearing difficulties, as well as speech problems associated with hypernasal speech due to velopharyngeal insufficiency.
Identifier: HP:0000185
Synonyms: Cleft muscular palate; Cleft of soft palate; Cleft velum
Parent terms: is a Cleft palate; is a Abnormal soft palate morphology
Child terms with annotated genes: Submucous cleft soft palate (12); Submucous cleft of soft and hard palate (2)
